Organism: Danio rerio
Source: FishEnrichr library Phenotype GeneRIF Predicted zscore
Set type: genes predicted for the term from their co-expression with genes already linked to it

Genes (83):
myh10, pou3f2b, cyp26b1, cdh2, ascl1a, pcdh18b, nr2f2, dlx1a, nrarpa, gli2a, epha4a, cxcl12b, col1a1a, notch3, hapln1a, plod1a, boc, wls, meis1b, ephb4b, slc1a2b, yap1, ackr3b, lfng, lamb1a,
ajuba, rpl36, mlc1, col4a6, dusp6, smad1, net1, shox, pdgfra, fbn3, akt2, myo1b, zeb1b, lama5, col4a5, fzd2, sp9, slit3, klf6a, dlx3b, itga8, frem1b, dla, rab11a, gbx2,
nr2f1a, dlx2a, cdon, gsk3ba, frem3, slc4a4a, znf503, fgfr2, col1a1b, sox5, cav1, jam3b, alcama, ewsr1a, s1pr1, fus, barx1, pax9, ndrg4, dlx5a, bhlhe22, zeb2a, fabp7a, mmp14b, gas6,
col18a1a, tbx2b, isl2a, hoxd4a, hes1, sptan1, sox9a, mdka

Gene list: embryonic skeletal joint morphogenesis
